Organism: Homo sapiens
Source: Harmonizome dataset Rummagene Transcription Factor Associations 2026
Set type: transcription factor
Association: gene-transcription factor associations from automated text-mining of biomedical literature
Measurement: association by text-mining

Genes (38):
AHCTF1 ARID3A ATF3 BCL3 CHD1 CREM EGR1 EHF ELF2 ELK1 ELK4 ESRRA ETS1 ETV5 FOSL1 FOXO1 GABPA GTF2F1 IRF1 JUND KLF13 KLF5 MAFG MAFK NFKB1
NR2C2 RARG RFX2 RUNX3 SIN3A SMAD1 SP1 SREBF2 TAF1 TP63 USF2 ZBTB7A ZMIZ1

Set: PMC11525618-mmc1.pdf-147-YY1_YY1
Study: PMC11525618
